Organism: Caenorhabditis elegans
Source: WormEnrichr library Coexpression Predicted GO Biological Process 2018
Set type: genes predicted for the term from their co-expression with genes already linked to it

Genes (200):
aat-5, abts-3, acr-12, acr-19, acr-2, acy-1, acy-2, aex-3, aex-6, amt-3, avr-14, C01C4.3, cab-1, cal-4, camt-1, capa-1, cat-1, cdka-1, ceh-23, cha-1, cho-1, cka-2, ckk-1, ckr-2, clip-1,
cmk-1, cpna-4, cpna-5, cwp-5, daf-37, daf-38, daf-5, daf-7, dat-1, deg-3, dlk-1, dop-1, dop-2, dop-3, dop-5, dyn-1, eat-4, egl-21, egl-23, egl-36, egl-47, F10E7.9, F21D12.3, F43C9.2, F54C9.7,
flp-1, flp-11, flp-12, flp-13, flp-16, flp-17, flp-18, flp-21, flp-22, flp-3, flp-7, flp-8, flp-9, gar-1, gar-2, gbb-1, gbb-2, gcy-18, gcy-32, glc-3, glr-1, glr-5, gnrr-4, gpa-2, gpa-3,
gpa-7, gpcp-1, hif-1, ida-1, ins-17, irk-1, jnk-1, K09E9.4, kcc-2, kcnl-2, kin-1, kin-2, kin-29, klu-1, klu-2, kvs-1, lgc-38, lgc-39, lgc-4, lgc-41, lgc-46, lgc-56, lgc-57, lgc-58, lite-1,
lron-14, M03C11.1, madd-4, marc-5, mec-1, mec-10, mec-17, mec-18, mec-2, mec-3, mec-4, mec-7, mec-9, mef-2, mgl-3, mod-1, mps-1, nac-3, nca-2, ncx-4, nlp-1, nlp-14, nlp-7, nmr-1, npr-16,
npr-18, npr-27, npr-28, npr-3, olrn-1, pde-1, pde-3, pde-4, pdfr-1, plc-1, ptl-1, ptp-3, qui-1, rab-3, rab-37, rbf-1, rga-6, rgs-3, rimb-1, sad-1, saeg-1, sbt-1, scd-2, ser-2, ser-3,
ser-4, ser-7, slo-2, snet-1, sng-1, snn-1, snt-1, snt-3, snt-4, snt-5, snt-7, sol-1, syd-1, tag-180, tax-6, tbc-16, tbc-18, tbc-8, tig-2, tmc-1, tom-1, tpa-1, trk-1, twk-17, twk-29,
twk-43, twk-7, twnk-1, tyra-3, ubc-17, unc-10, unc-103, unc-104, unc-13, unc-14, unc-17, unc-18, unc-2, unc-25, unc-36, unc-41, unc-43, unc-49, unc-58, unc-7, unc-73, unc-77, unc-79, unc-80, unc-9

Set: regulation of dauer entry (GO:1905909)
